# primary pigmented nodular adrenocortical disease 4

Organism: Saccharomyces cerevisiae S288C
Source: Alliance of Genome Resources disease annotations
Evidence codes: IEA electronic annotation

A primary pigmented nodular adrenocortical disease that has material basis in duplication on chromosome 19p13 that includes the PRKACA gene.

Associated genes (3):
- TPK1 (cAMP-dependent protein kinase catalytic subunit TPK1): implicated via orthology, IEA based on PRKACA (Hsa)
- TPK2 (cAMP-dependent protein kinase catalytic subunit TPK2): implicated via orthology, IEA based on PRKACA (Hsa)
- TPK3 (cAMP-dependent protein kinase catalytic subunit TPK3): implicated via orthology, IEA based on PRKACA (Hsa)

Identifier: DOID:0070549
Synonyms: adrenal Cushing syndrome, due to PPNAD4; chromosome 19p13 duplication syndrome; PPNAD4
Parent terms: is a autosomal dominant disease; is a primary pigmented nodular adrenocortical disease
